Organism: Homo sapiens
Source: Harmonizome dataset PFOCR Pathway Figure Associations 2024
Set type: pathway
Association: protein-pathway associations extracted from figures in published literature
Measurement: association by literature curation

Genes (8):
- ELK1 (ETS transcription factor ELK1)
- ELK3 (ETS transcription factor ELK3)
- GRB2 (growth factor receptor bound protein 2)
- RIPK1 (receptor interacting serine/threonine kinase 1)
- STAT1 (signal transducer and activator of transcription 1)
- TAB2 (TGF-beta activated kinase 1 (MAP3K7) binding protein 2)
- TAB3 (TGF-beta activated kinase 1 (MAP3K7) binding protein 3)
- TRAF2 (TNF receptor associated factor 2)

Gene set: PMC10994423__F5
Advances in the application of traditional Chinese medicine during the COVID-19 recovery period: A review (Pathway Figure Optical Character Recognition, )
Study: PMC10994423
Link: https://pfocr.wikipathways.org/figures/PMC10994423__F5.html
